# NUP153 (nucleoporin 153) (part 1 of 2)

Organism: Homo sapiens
Source: GTRD 20.06
Method: at least one ChIP-seq meta-cluster of the factor in the promoter, -1000 to +100 bp from the transcription start site

Bound genes (3325):
AAAS, AAMDC, AASDHPPT, AATBC, ABCA17P, ABCA3, ABCA7, ABCF1, ABCF2, ABHD16A, ABHD18, ABHD5, ABT1, AC002470.1, AC004156.1, AC004917.1, AC005256.1, AC005332.1, AC005523.1, AC005759.1, AC005920.1, AC008277.1, AC008443.4, AC008543.4, AC008875.1,
AC008914.1, AC009126.1, AC009127.1, AC009133.4, AC009163.7, AC009309.1, AC009961.1, AC010319.3, AC010319.5, AC010654.1, AC010761.2, AC010761.5, AC010761.6, AC011445.2, AC011466.1, AC011468.5, AC012313.7, AC012313.9, AC012417.1, AC013403.2, AC015574.1, AC018904.2, AC020743.3, AC022098.4, AC022784.3,
AC022893.2, AC023906.3, AC026191.1, AC026202.2, AC026458.2, AC034102.3, AC064801.1, AC068724.1, AC073283.2, AC073288.1, AC074286.1, AC078846.1, AC079305.1, AC079305.3, AC083843.2, AC084018.1, AC084082.1, AC087289.2, AC090844.2, AC092720.1, AC093503.1, AC093512.1, AC093904.1, AC098934.4, AC099508.1,
AC099811.5, AC100801.1, AC103591.3, AC103876.1, AC106028.2, AC106873.1, AC106874.1, AC110769.2, AC112220.2, AC114489.1, AC114956.1, AC114980.1, AC116447.1, AC117394.2, AC127002.2, AC128707.1, AC131212.1, AC132192.1, AC132872.1, AC133919.2, AC134508.1, AC135050.5, AC137590.2, AC145285.3, AC242426.2,
AC242426.3, AC245014.3, ACAP2, ACBD4, ACBD5, ACD, ACLY, ACO2, ACOT7, ACOXL, ACP2, ACSM3, ACSS2, ACTG1, ACTL6A, ACTL6B, ACTN4, ACTR10, ACTR1B, ACTR3, ACVR1, ACVR1B, ACYP1, ADAMTSL5, ADAT3,
ADCK1, ADCK5, ADCY7, ADCY8, ADD1, ADGRG6, ADK, ADNP, ADSL, ADSS2, AFDN, AFF4, AFF4-DT, AGAP6, AGBL5, AGBL5-AS1, AGFG2, AGK, AGK-DT, AGPAT1, AGPAT3, AHCY, AHCYL1, AHCYL2, AHI1,
AHI1-DT, AIDA, AIFM1, AIP, AIRIM, AKAP3, AKAP8L, AKAP9, AKIRIN2, AKR1D1, AKT1S1, AL009181.1, AL020996.1, AL020996.3, AL024474.2, AL031123.2, AL031665.2, AL031666.3, AL031848.2, AL033528.2, AL049552.1, AL109614.1, AL117378.2, AL136361.1, AL137856.1,
AL138831.2, AL139424.1, AL160291.1, AL162591.2, AL354892.3, AL356488.2, AL391069.3, AL449266.1, AL513314.1, AL645939.4, AL662889.1, ALDH1A2, ALDOA, ALDOC, ALG3, ALKBH6, ALKBH7, AMD1, AMN1, AMN1-AS1, AMPD3, AMZ2, ANAPC16, ANAPC5, ANG,
ANGEL1, ANGPTL3, ANGPTL4, ANGPTL6, ANK3, ANKRD16, ANKRD18B, ANKRD23, ANKRD36, ANKRD36B, ANKRD39, ANKRD53, ANKS1B, ANKS6, ANO10, ANXA2R, AP001107.3, AP001107.5, AP001267.4, AP001412.1, AP002478.2, AP003068.1, AP004609.3, AP005136.3, AP1AR,
AP1S1, AP2M1, AP2S1, AP3D1, AP3M1, AP3S2, AP4B1, AP4E1, APEX2, APH1B, API5, APOBEC3C, APOBEC3D, APOO, APTX, AQP10, ARAP1, ARF1, ARF3, ARFIP2, ARHGAP22, ARHGAP33, ARHGAP40, ARHGEF1, ARHGEF11,
ARHGEF33, ARID1A, ARID3B, ARID4A, ARID4B, ARIH1, ARL14EP, ARL2, ARL2-SNX15, ARL5A, ARL6IP4, ARL6IP5, ARL8B, ARMC1, ARMC10, ARMC6, ARMC7, ARMH1, ARNT, ARPC5, ARPC5L, ARRB2, ARRDC4, ARVCF, ASB6,
ASB7, ASCC1, ASCC2, ASH2L, ASXL1, ATAD2B, ATAD3A, ATF7-NPFF, ATG16L1, ATG16L2, ATG2A, ATG5, ATM, ATMIN, ATN1, ATP13A4, ATP1A1, ATP1B2, ATP2B4, ATP2C1, ATP5F1D, ATP5MC2, ATP5ME, ATP5MF, ATP5MF-PTCD1,
ATP5MJ, ATP5PD, ATP5PF, ATP5PFP2, ATP5PO, ATP6V0C, ATP6V0CP3, ATP6V0E2, ATP6V1D, ATRN, ATXN2, ATXN2L, ATXN7L1, ATXN7L2, ATXN7L3, ATXN7L3-AS1, AUH, AUNIP, AUP1, AURKAIP1, AUTS2, B3GALNT2, B3GALT9, B4GALT3, BAG1,
BAG6, BAIAP2, BANF1, BANP, BARD1, BARHL1, BAZ1B, BAZ2B, BBIP1, BBLN, BBS4, BCL3, BCLAF1, BCR, BCRP8, BCYRN1, BECN1, BEND6, BHLHE40, BIN1, BISPR, BLCAP, BLOC1S3, BMS1, BMS1P4,
BMS1P4-AGAP5, BNIPL, BOLA3, BOLA3-DT, BPGM, BPHL, BPNT1, BPTF, BRAT1, BRD10, BRD2, BRD3OS, BRD8, BRF1, BRMS1L, BROX, BRPF1, BRPF3, BRWD3, BSDC1, BSG, BST2, BTBD10, BTBD19, BTN2A3P,
BTN3A1, BTN3A2, BUB1B, BUD31, BX284668.6, BYSL, C11orf21, C11orf58, C11orf68, C12orf57, C16orf95, C19orf25, C19orf38, C19orf44, C19orf48P, C19orf81, C1orf105, C1orf141, C1orf159, C1orf174, C1orf50, C1orf52, C1QL4, C1QTNF1, C1RL,
C2CD2, C2orf92, C4orf46, C5orf47, C6orf62, C6orf89, C8G, C8orf44, C9orf43, C9orf78, CABLES2, CACNA1A, CACNA2D4, CACNB3, CACTIN, CACUL1, CACYBP, CALM2, CALM3, CALML4, CALR3, CAMK1D, CAMSAP2, CAMTA1, CAPN1,
CAPN1-AS1, CAPN15, CAPN2, CAPZB, CARD8, CARM1, CARS1, CASP9, CASS4, CAT, CATSPERG, CAVIN2, CBFB, CBLL1, CBLL1-AS1, CBX2, CBX3, CCAR2, CCDC107, CCDC116, CCDC12, CCDC138, CCDC146, CCDC159, CCDC163,
CCDC174, CCDC179, CCDC191, CCDC32, CCDC59, CCDC8, CCDC82, CCDC88A, CCDC88B, CCDC90B, CCHCR1, CCNB2, CCND3, CCNDBP1, CCNG1P1, CCNH, CCNL1, CCNL2, CCNT1, CCNY, CCNYL1, CCR5AS, CCRL2, CCS, CCT7,
CCZ1B, CD160, CD19, CD46, CD53, CD55, CDADC1, CDC20, CDC20-DT, CDC40, CDC42BPA, CDC42EP4, CDC42SE1, CDC45, CDC5L, CDCA3, CDCA5, CDCA8, CDHR3, CDK1, CDK10, CDK11A, CDK11B, CDK19, CDK4,
CDK5RAP1, CDK5RAP3, CDK6, CDK9, CDKAL1, CDKL3, CDKN1C, CDKN2D, CDS2, CDT1, CDYL, CDYL-AS1, CEBPB-AS1, CENPC, CENPF, CENPK, CENPL, CENPO, CENPP, CENPQ, CENPS, CENPS-CORT, CENPT, CENPU, CENPW,
CEP104, CEP112, CEP120, CEP162, CEP164, CEP170, CEP44, CEP76, CEPT1, CERS4, CERS5, CFAP107, CFAP20, CFAP276, CFAP298, CFAP298-TCP10L, CFAP410, CFDP1, CFLAR-AS1, CGB2, CHAC2, CHCHD2, CHCHD3, CHCHD4, CHD1,
CHD1L, CHD9, CHFR, CHL1, CHM, CHMP5, CHMP7, CHPF, CIAO1, CIAO2A, CIC, CILK1, CIT, CITED4, CIZ1, CKLF, CKLF-CMTM1, CKS1B, CLASP1, CLASP2, CLCC1, CLCN3, CLDN14-AS1, CLEC16A, CLEC2B,
CLHC1, CLIC1, CLIP1, CLK2, CLN8, CLTCL1, CLUL1, CMC1, CMC2, CMTM3, CNBD2, CNIH2, CNOT1, CNOT10, CNOT12, CNOT4, CNOT6L, CNOT7, CNPY2, CNPY3, CNPY4, CNRIP1, CNST, CNTD1, CNTNAP4,
COA3, COA4, COA6, COA6-AS1, COBLL1, COG2, COG4, COIL, COL19A1, COMTD1, COP1, COPE, COPG2, COPS2, COPS3, COPZ1, COQ2, COQ4, COQ8A, CORO1B, CORO6, COX18, COX20, COX6A1, COX7A2L,
COX8A, CP, CPB2-AS1, CPEB1, CPEB1-AS1, CPPED1, CPSF1, CPSF3, CPSF4, CPT2, CRABP2, CRBN, CREB3L2, CREBZF, CRELD1, CRK, CRKL, CRLS1, CROCCP2, CRPPA-AS1, CRTAP, CSK, CSNK1G1, CSTF3, CSTF3-DT,
CTB-30L5.1, CTBP1, CTBP1-DT, CTCF, CTDSPL2, CTNNBL1, CTNND1, CTNS, CTPS2, CTSB, CTSH, CTSS, CTTN, CTTNBP2, CTU1, CUEDC2, CUL4A, CUL7, CUL9, CUTA, CWC22, CWC25, CWF19L2, CXXC1, CYB5D1,
CYB5R4, CYBRD1, CYLD-AS1, CYP1B1-AS1, CYP20A1, CYP3A5, CYP51A1, CYP51A1-AS1, CYRIB, CYSRT1, DAAM1, DAB1, DACT3, DACT3-AS1, DAGLB, DALRD3, DAND5, DARS2, DAXX, DAZAP1, DBF4B, DBR1, DCAF10, DCAF13, DCAF16,
DCAKD, DCLRE1B, DCP1A, DCPH1, DCTN1, DCTN2, DCTN4, DCTN5, DCTPP1, DCUN1D5, DDA1, DDB2, DDOST, DDR1, DDX18, DDX19B, DDX21, DDX31, DDX39A, DDX39B, DDX39B-AS1, DDX3X, DDX49, DDX50, DDX56,
DDX6, DEF6, DEGS1, DENND1B, DEPDC5, DERL1, DESI2, DFFB, DGAT1, DGCR2, DGCR8, DGKA, DGKG, DGKZ, DGUOK-AS1, DHDDS, DHRS13, DHTKD1, DHX33, DHX34, DHX37, DHX8, DHX9, DIABLO, DIAPH1,
DIAPH3, DIP2B, DIP2C, DLC1, DLGAP4, DLL1, DLX2, DMAP1, DNAAF19, DNAAF3, DNAH8, DNAJB1, DNAJB12, DNAJB2, DNAJB4, DNAJB9, DNAJC11, DNAJC16, DNAJC17, DNAJC18, DNAJC21, DNAJC24, DNAJC4, DNAJC9-AS1, DNAL4,
DNALI1, DNM1, DNTTIP2, DOCK4, DOK3, DOT1L, DPM1, DPP9, DRAP1, DRC10, DRC7, DRG2, DSN1, DST, DSTYK, DUSP11, DUSP12, DUSP16, DUSP21, DUT, DUT-AS1, DXO, DYNC2I2, DYNLT2, DYNLT4,
DZANK1, E2F3, EARS2, ECD, ECE2, ECH1, EDC4, EDEM1, EEA1, EED, EEF1A1, EEF1A1P23, EEF1AKMT3, EEF1G, EEF2K, EEF2KMT, EEIG2, EFHB, EFHC1, EFNA3, EFTUD2, EGFLAM-AS4, EGLN2, EGR2, EHD1,
EIF1AD, EIF1B, EIF2AK1, EIF2B1, EIF2B3, EIF2B4, EIF2B5, EIF2D, EIF2S1, EIF2S3, EIF4A3, EIF4B, EIF6, EIPR1, ELAPOR1, ELAPOR2, ELK4, ELL, ELL3, ELMO2, ELOC, ELOVL1, ELP6, EMC1-AS1, EMC3,
EME1, EMG1, EMG1-1, ENO1, ENO1-AS1, ENPP3, ENSA, ENSG00000004866, ENSG00000111780, ENSG00000115239, ENSG00000116957, ENSG00000120709, ENSG00000124593, ENSG00000141858, ENSG00000144785, ENSG00000145391, ENSG00000151327, ENSG00000152926, ENSG00000154874, ENSG00000156273, ENSG00000163156, ENSG00000175170, ENSG00000176700, ENSG00000179082, ENSG00000180385,
ENSG00000186301, ENSG00000187103, ENSG00000188002, ENSG00000188223, ENSG00000188280, ENSG00000197536, ENSG00000198106, ENSG00000198211, ENSG00000198948, ENSG00000202093, ENSG00000202360, ENSG00000203709, ENSG00000205534, ENSG00000213033, ENSG00000213069, ENSG00000213122, ENSG00000213131, ENSG00000213262, ENSG00000214439, ENSG00000215146, ENSG00000215154, ENSG00000215790, ENSG00000216331, ENSG00000216519, ENSG00000217078,
ENSG00000218475, ENSG00000223427, ENSG00000223473, ENSG00000223478, ENSG00000223562, ENSG00000223635, ENSG00000223797, ENSG00000224032, ENSG00000224063, ENSG00000224086, ENSG00000224157, ENSG00000224311, ENSG00000224505, ENSG00000224988, ENSG00000225167, ENSG00000225969, ENSG00000226200, ENSG00000226212, ENSG00000226338, ENSG00000226419, ENSG00000226445, ENSG00000226670, ENSG00000226912, ENSG00000227398, ENSG00000227775,
ENSG00000228288, ENSG00000228327, ENSG00000228407, ENSG00000228782, ENSG00000228791, ENSG00000229815, ENSG00000229862, ENSG00000229947, ENSG00000230021, ENSG00000230258, ENSG00000230337, ENSG00000230757, ENSG00000231079, ENSG00000231304, ENSG00000231802, ENSG00000232022, ENSG00000232098, ENSG00000232504, ENSG00000232725, ENSG00000233133, ENSG00000233246, ENSG00000233396, ENSG00000233491, ENSG00000233665, ENSG00000233720,
ENSG00000233876, ENSG00000234061, ENSG00000234233, ENSG00000234350, ENSG00000234571, ENSG00000234680, ENSG00000235035, ENSG00000235214, ENSG00000235371, ENSG00000235790, ENSG00000236018, ENSG00000236269, ENSG00000236352, ENSG00000236617, ENSG00000236677, ENSG00000237276, ENSG00000237298, ENSG00000237436, ENSG00000237643, ENSG00000237945, ENSG00000237961, ENSG00000239917, ENSG00000239969, ENSG00000242178, ENSG00000243243,
ENSG00000243280, ENSG00000244159, ENSG00000244479, ENSG00000244668, ENSG00000246283, ENSG00000246982, ENSG00000247735, ENSG00000248101, ENSG00000248161, ENSG00000248884, ENSG00000248925, ENSG00000249288, ENSG00000249307, ENSG00000249406, ENSG00000249540, ENSG00000249664, ENSG00000250189, ENSG00000251151, ENSG00000251209, ENSG00000251357, ENSG00000251439, ENSG00000251675, ENSG00000252211, ENSG00000253445, ENSG00000253603,
ENSG00000253819, ENSG00000254273, ENSG00000254363, ENSG00000254673, ENSG00000254699, ENSG00000254732, ENSG00000255104, ENSG00000255145, ENSG00000255234, ENSG00000255331, ENSG00000255409, ENSG00000255819, ENSG00000255823, ENSG00000255835, ENSG00000256100, ENSG00000256164, ENSG00000256206, ENSG00000256594, ENSG00000256681, ENSG00000256861, ENSG00000257094, ENSG00000257228, ENSG00000257379, ENSG00000257580, ENSG00000257921,
ENSG00000258017, ENSG00000258186, ENSG00000258304, ENSG00000258590, ENSG00000258665, ENSG00000258790, ENSG00000259228, ENSG00000259316, ENSG00000259467, ENSG00000259755, ENSG00000259773, ENSG00000259784, ENSG00000259788, ENSG00000259943, ENSG00000260213, ENSG00000260233, ENSG00000260274, ENSG00000260338, ENSG00000260404, ENSG00000260498, ENSG00000260669, ENSG00000260690, ENSG00000260924, ENSG00000260927, ENSG00000261002,
ENSG00000261071, ENSG00000261303, ENSG00000261423, ENSG00000261471, ENSG00000261717, ENSG00000261886, ENSG00000262099, ENSG00000262304, ENSG00000262633, ENSG00000262651, ENSG00000263405, ENSG00000263884, ENSG00000264538, ENSG00000266575, ENSG00000267001, ENSG00000267110, ENSG00000267140, ENSG00000267261, ENSG00000267265, ENSG00000267282, ENSG00000267314, ENSG00000267395, ENSG00000267590, ENSG00000267740, ENSG00000267751,
ENSG00000267986, ENSG00000268230, ENSG00000268784, ENSG00000268790, ENSG00000268889, ENSG00000269038, ENSG00000269054, ENSG00000269181, ENSG00000269961, ENSG00000270024, ENSG00000270177, ENSG00000270666, ENSG00000271018, ENSG00000271048, ENSG00000271784, ENSG00000272162, ENSG00000272205, ENSG00000272356, ENSG00000272459, ENSG00000272645, ENSG00000272677, ENSG00000272693, ENSG00000272721, ENSG00000272724, ENSG00000272772,
ENSG00000272894, ENSG00000272916, ENSG00000273015, ENSG00000273049, ENSG00000273269, ENSG00000273270, ENSG00000273345, ENSG00000273432, ENSG00000273654, ENSG00000273674, ENSG00000273734, ENSG00000274430, ENSG00000276784, ENSG00000277142, ENSG00000278013, ENSG00000278922, ENSG00000278952, ENSG00000279086, ENSG00000279126, ENSG00000279259, ENSG00000279288, ENSG00000279306, ENSG00000279320, ENSG00000279368, ENSG00000279407,
ENSG00000279671, ENSG00000279744, ENSG00000279772, ENSG00000279799, ENSG00000279859, ENSG00000279886, ENSG00000280161, ENSG00000280331, ENSG00000280451, ENSG00000281010, ENSG00000282943, ENSG00000283064, ENSG00000283580, ENTPD3-AS1, ENTREP3, EP400, EP400P1, EPB41, EPC2, EPCIP-AS1, EPM2AIP1, EPRS1, EPS15-AS1, EPS8, ERAL1,
ERBB2, ERBIN, ERCC1, ERCC6L2, ERI1, ERICH1, ERMAP, ERMARD, ERP29, ERV3-1, ERVE-5, ERVK3-1, ESCO1, ESD, ESPL1, ESRRA, ESS2, ESYT1, ETFBKMT, ETFDH, EVI5L, EXD3, EXOC1, EXOC2, EXOC3L1,
EXOC4, EXOC7, EXOC8, EXOSC10, EXOSC2, EXOSC3, EXOSC6, EXT1, EYS, F11-AS1, F11R, FABP5P3, FADS1, FADS2, FAM110A, FAM117A, FAM120B, FAM133B, FAM149B1, FAM157D, FAM184A, FAM185A, FAM187A, FAM193A, FAM193B,
FAM216A, FAM220A, FAM222B, FAM228B, FAM76A, FAM86DP, FASTK, FASTKD1, FASTKD4, FBH1, FBN3, FBRS, FBXL12, FBXL13, FBXL17, FBXL19, FBXL19-AS1, FBXL9P, FBXO11, FBXO24, FBXO28, FBXO38, FBXO4, FBXO45, FBXO6,
FBXO8, FBXW11, FBXW2, FBXW5, FCGR2A, FCHO1, FCHSD2, FDXR, FEM1A, FEN1, FER, FERMT3, FGF22, FHOD1, FIS1, FIZ1, FKBP15, FKBP2, FKBP8, FLYWCH1, FMC1, FMC1-LUC7L2, FMNL3, FNBP1L, FNBP4,
FNTB, FO704657.1, FOSL2, FOXJ3, FOXN2, FPGS, FRA10AC1, FRG1CP, FRG1HP, FRS3, FRYL, FTSJ1, FUBP3, FUZ, FXYD6, FYB1, FZD1, FZR1, G3BP2, G6PC3, G6PD, GABARAPL1, GABPA, GABPB2, GAD1,
GADD45B, GALK2, GALM, GALNT11, GALNT5, GAN, GATAD1, GATAD2A, GATC, GBA1, GCH1, GDF15, GDPD5, GEMIN5, GEMIN6, GEN1, GET3, GFAP, GGPS1, GIN1, GINS4, GIRGL, GLB1, GLG1, GLIDR,
GLUD1P2, GLUD1P3, GLUL, GLYATL1-AS1, GM2AP2, GMPPB, GNA15-DT, GNE, GNL1, GNRHR2, GOLGA5, GON7, GORASP1, GORASP2, GOSR2, GPATCH3, GPBP1, GPBP1L1, GPC2, GPHN, GPKOW, GPN3, GPR108, GPR158, GPR85,
GPS2, GPSM3, GPX8, GRAMD1C, GRAP2, GRIK1-AS3, GRIPAP1, GRK6, GRN, GRPEL1, GRWD1, GSTM4, GSTP1, GTF2A1L, GTF2E1, GTF2H4, GTF2IRD1, GTPBP2, GTPBP3, GUK1, GUSBP1, GYS1, H2AC12, H2AZ2, H2AZ2-DT,
H2BC12, H2BC15, H2BC18, H2BC6, H3-3B, H3C9P, H4C11, H4C3, H4C4, H4C8, HADHA, HADHB, HAGH, HARS1, HAX1, HBEGF, HCCS, HCCS-DT, HCG25, HCG27, HCP5, HDAC7, HDAC8, HDGF, HEATR1,
HECTD3, HELZ, HEMK2, HEPACAM2, HEXIM1, HEXIM2, HIBADH, HIF1AN, HIGD2B, HIRA, HIVEP1, HK1, HLA-DMA, HLTF, HM13, HMBS, HMGA1, HMGB3P25, HMGCR, HMGN4, HMOX2, HNF4A-AS1, HNRNPA2B1, HNRNPA3, HNRNPD,
HNRNPF, HNRNPH3, HNRNPL, HNRNPR, HNRNPU, HNRNPUL1, HNRNPUL2, HNRNPUL2-BSCL2, HOMER2, HOOK2, HOOK3, HOXC10, HROB, HS2ST1, HSD17B10, HSD17B12, HSD17B6, HSP90AB1, HSPA1B, HSPA8, HSPA9, HSPD1, HSPE1, HSPE1-MOB4, HTRA2,
HYCC2, IARS2, IBA57-DT, ICE1, ICE2, ID3, IDH3A, IER2, IER5, IFI6, IFNGR1, IFRD1, IFT20, IFT46, IFT70A, IGF2R, IGHMBP2, IGLV1-51, IGLV11-55, IGLV6-57, IKZF4, IL17RC, IL18R1, IL23A, IL23R,
IL33R, IL34, IL5RA, IL6, ILF2, ILF3, ILF3-DT, IMMT, INKA2, INKA2-AS1, INO80B, INO80B-WBP1, INO80C, INPP5B, INPP5F, INPPL1, INSIG2, INTS1, INTS10, INTS8, IPO7, IPO8, IPO9, IPO9-AS1, IPPK,
IQCN, IQSEC1, IRAG1-AS1, IRAG2, IREB2, IRF6, IRF7, IRF9, IRGQ, ISG20L2, ITFG1, ITGA2B, ITGA5, ITGA9, ITGB1BP1, ITGB7, ITPR1, ITSN2, JAK2, JAKMIP2-AS1, JMJD1C, JMJD6, JOSD2, JPX, JSRP1
